Gene list: Coxsackievirus A11 2a
Species: Homo sapiens
Database: Enrichr library Virus-Host PPI P-HIPSTer 2020
Set type: human proteins that interact, or are predicted to interact, with a virus or viral protein
Resource: http://phipster.org/

Genes (16):
YWHAQ, YWHAG, SRC, YWHAZ, YWHAB, YWHAE, YWHAH, STAT3, GRB2, STAT1, PVR, ATM, SUMO2, NPM1, SFN, BAG3
